Organism: Homo sapiens
Source: miEAA, GO Annotations indirect mature

microRNAs (159):
hsa-let-7a-5p, hsa-miR-101-3p, hsa-miR-10a-5p, hsa-miR-10b-5p, hsa-miR-1238-3p, hsa-miR-124-3p, hsa-miR-124-5p, hsa-miR-1247-3p, hsa-miR-1250-3p, hsa-miR-126-5p, hsa-miR-1275, hsa-miR-139-5p, hsa-miR-144-3p, hsa-miR-153-5p, hsa-miR-16-5p, hsa-miR-1825, hsa-miR-1827, hsa-miR-187-5p, hsa-miR-1915-5p, hsa-miR-192-5p, hsa-miR-199a-5p, hsa-miR-199b-5p, hsa-miR-19a-3p, hsa-miR-19b-3p, hsa-miR-204-5p,
hsa-miR-211-5p, hsa-miR-2113, hsa-miR-2115-5p, hsa-miR-215-5p, hsa-miR-219a-2-3p, hsa-miR-221-3p, hsa-miR-222-3p, hsa-miR-224-5p, hsa-miR-26b-5p, hsa-miR-29b-3p, hsa-miR-3144-5p, hsa-miR-3146, hsa-miR-3183, hsa-miR-3184-5p, hsa-miR-3191-3p, hsa-miR-335-5p, hsa-miR-3620-3p, hsa-miR-3658, hsa-miR-3663-3p, hsa-miR-3667-3p, hsa-miR-3714, hsa-miR-371a-5p, hsa-miR-371b-5p, hsa-miR-372-5p, hsa-miR-373-5p,
hsa-miR-377-3p, hsa-miR-378a-3p, hsa-miR-3910, hsa-miR-3925-3p, hsa-miR-3937, hsa-miR-3973, hsa-miR-423-3p, hsa-miR-423-5p, hsa-miR-4255, hsa-miR-4269, hsa-miR-4271, hsa-miR-4287, hsa-miR-4436b-5p, hsa-miR-4447, hsa-miR-4472, hsa-miR-4477b, hsa-miR-4486, hsa-miR-451b, hsa-miR-4525, hsa-miR-4537, hsa-miR-4649-3p, hsa-miR-4649-5p, hsa-miR-4651, hsa-miR-4652-5p, hsa-miR-4665-5p,
hsa-miR-4667-5p, hsa-miR-4685-3p, hsa-miR-4687-3p, hsa-miR-4688, hsa-miR-4691-5p, hsa-miR-4696, hsa-miR-4700-5p, hsa-miR-4722-5p, hsa-miR-4723-3p, hsa-miR-4723-5p, hsa-miR-4725-3p, hsa-miR-4755-5p, hsa-miR-4757-5p, hsa-miR-4768-3p, hsa-miR-4786-3p, hsa-miR-486-3p, hsa-miR-5006-3p, hsa-miR-5010-5p, hsa-miR-506-3p, hsa-miR-5088-3p, hsa-miR-5189-5p, hsa-miR-520g-3p, hsa-miR-520h, hsa-miR-521, hsa-miR-548v,
hsa-miR-5582-5p, hsa-miR-5698, hsa-miR-6077, hsa-miR-608, hsa-miR-616-3p, hsa-miR-616-5p, hsa-miR-623, hsa-miR-625-5p, hsa-miR-627-3p, hsa-miR-6499-3p, hsa-miR-6501-3p, hsa-miR-6507-3p, hsa-miR-6509-3p, hsa-miR-651-3p, hsa-miR-665, hsa-miR-670-3p, hsa-miR-6715b-5p, hsa-miR-6721-5p, hsa-miR-6729-5p, hsa-miR-6743-5p, hsa-miR-6744-3p, hsa-miR-6749-3p, hsa-miR-6756-5p, hsa-miR-6758-5p, hsa-miR-6766-5p,
hsa-miR-6769b-3p, hsa-miR-6780a-3p, hsa-miR-6780b-5p, hsa-miR-6782-5p, hsa-miR-6792-3p, hsa-miR-6808-5p, hsa-miR-6810-5p, hsa-miR-6817-3p, hsa-miR-6832-3p, hsa-miR-6851-3p, hsa-miR-6852-5p, hsa-miR-6856-5p, hsa-miR-6870-5p, hsa-miR-6871-3p, hsa-miR-6873-3p, hsa-miR-6878-3p, hsa-miR-6881-3p, hsa-miR-6882-5p, hsa-miR-6886-3p, hsa-miR-6889-3p, hsa-miR-6893-5p, hsa-miR-7110-3p, hsa-miR-7111-3p, hsa-miR-7111-5p, hsa-miR-765,
hsa-miR-7856-5p, hsa-miR-7974, hsa-miR-8087, hsa-miR-8089, hsa-miR-877-3p, hsa-miR-92a-2-5p, hsa-miR-92b-5p, hsa-miR-939-3p, hsa-miR-940

microRNA set: acetylgalactosaminyltransferase activity (GO:0008376)
